Talaromyces marneffei: curated Gene Ontology annotations
Source: UniProt-GOA
Evidence codes: IDA direct assay; ISS sequence or structural similarity

fungal-type cell wall organization (biological process, GO:0031505)
- MP1 (Cell wall mannoprotein 1): involved in, IDA PMID:10074513; involved in, IDA PMID:9488383

cytoplasm (cellular component, GO:0005737)
- sodA (Superoxide dismutase [Cu-Zn]): located in, ISS

fungal-type cell wall (cellular component, GO:0009277)
- MP1: located in, IDA PMID:10074513; located in, IDA PMID:9488383

glyoxysome (cellular component, GO:0009514)
- icl1 (Isocitrate lyase): located in, ISS

hyphal cell wall (cellular component, GO:0030446)
- MP1: located in, IDA PMID:9488383

mitochondrial inner membrane (cellular component, GO:0005743)
- cob (Cytochrome b): located in, ISS

nucleus (cellular component, GO:0005634)
- stuA (Cell pattern formation-associated protein stuA): located in, ISS

yeast-form cell wall (cellular component, GO:0030445)
- MP1: located in, IDA PMID:9488383

ATP binding (molecular function, GO:0005524)
- Q0MR21 (DMC1-like protein): enables, ISS

DNA strand exchange activity (molecular function, GO:0000150)
- Q0MR21: enables, ISS

double-stranded DNA binding (molecular function, GO:0003690)
- Q0MR21: enables, ISS

fatty acid binding (molecular function, GO:0005504)
- MP1: enables, IDA PMID:20053994

isocitrate lyase activity (molecular function, GO:0004451)
- icl1: enables, ISS

methylisocitrate lyase activity (molecular function, GO:0046421)
- icl1: enables, ISS

single-stranded DNA binding (molecular function, GO:0003697)
- Q0MR21: enables, ISS

structural constituent of cell wall (molecular function, GO:0005199)
- MP1: enables, IDA PMID:10074513; enables, IDA PMID:9488383

superoxide dismutase activity (molecular function, GO:0004784)
- sodA: enables, ISS
